Organism: Drosophila melanogaster
Source: Alliance of Genome Resources disease annotations
Evidence codes: IEA electronic annotation

Associated genes (1):
- Oseg6 (Outer segment 6): implicated via orthology, IEA based on WDR19 (Hsa)

Disease: nephronophthisis 13
A nephronophthisis that has material basis in homozygous or compound heterozygous mutation in the WDR19 gene on chromosome 4p14.
Identifier: DOID:0111121
Synonyms: NPHP13
Parent terms: is a nephronophthisis
